Micronycteris schmidtorum: curated Gene Ontology annotations
Source: UniProt-GOA
Evidence codes: ISS sequence or structural similarity

mitochondrial inner membrane (cellular component, GO:0005743)
- MT-CYB (Cytochrome b): located in, ISS
